GO term: endoplasmic reticulum membrane organization
Species: Arabidopsis thaliana
Database: Gene Ontology annotations
Description: A process that is carried out at the cellular level which results in the assembly, arrangement of constituent parts, or disassembly of an endoplasmic reticulum membrane.
Identifier: GO:0090158
Synonyms: endoplasmic reticulum membrane organisation
Parent terms: is a membrane organization; part of endoplasmic reticulum organization
Child terms with annotated genes: endoplasmic reticulum membrane fusion (3)
Aspect: biological process
Evidence codes: IBA biological aspect of ancestor; IDA direct assay

Genes annotated directly (1):
- DMP1 (transmembrane protein, putative (DUF679 domain membrane protein 1)): involved in, IDA PMID:22530652

Genes annotated directly: involved in, IBA (10):
AT4G05060 AT1G51270 MAMI AT4G00170 VAP27-1 VAP27-2 AT2G23830 AT4G21450 AT5G47180 PVA12

Further genes annotated to more specific terms (3):
AT1G72960, RHD3, RL2
